# PGR (progesterone receptor) (part 14 of 14)

Organism: Homo sapiens
Source: GTRD 20.06
Method: at least one ChIP-seq meta-cluster of the factor in the promoter, -1000 to +100 bp from the transcription start site

Bound genes, continued:
TFAP4, TFB1M, TFB2M, TFB2MP1, TFCP2, TFDP1, TFDP2, TFDP3, TFE3, TFEB, TFEC, TFF1, TFF2, TFF3, TFG, TFGP1, TFIP11, TFIP11-DT, TFPI, TFPI2, TFPT, TFR2, TFRC, TG, TGDS,
TGFA, TGFB1, TGFB1I1, TGFB2, TGFB3, TGFBI, TGFBR1, TGFBR2, TGFBR3, TGFBR3L, TGFBRAP1, TGIF1, TGIF2, TGIF2-RAB5IF, TGILR, TGM1, TGM2, TGM3, TGM5, TGM6, TGM7, TGOLN2, TGS1, TH, TH2LCRR,
THADA, THAP1, THAP10, THAP11, THAP12, THAP12P3, THAP12P8, THAP2, THAP3, THAP3P1, THAP4, THAP5, THAP6, THAP7, THAP7-AS1, THAP8, THAP9, THAP9-AS1, THBD, THBS1, THBS2, THBS3, THBS3-AS1, THBS4, THBS4-AS1,
THEM4, THEM5, THEM6, THEMIS2, THG1L, THNSL1, THNSL2, THOC1, THOC2, THOC3, THOC5, THOC6, THOC7, THOP1, THPO, THRA, THRAP3, THRAP3P1, THRB, THRIL, THRSP, THSD1, THSD4, THSD4-AS1, THSD7A,
THSD7B, THTPA, THUMPD1, THUMPD2, THUMPD3, THUMPD3-AS1, THY1, THYN1, TIA1, TIAF1, TIAL1, TIAL1P1, TIALD, TIAM1, TIAM1-AS1, TIAM2, TICAM1, TICAM2, TICRR, TIE1, TIFA, TIFAB-AS1, TIGAR, TIGD1, TIGD2,
TIGD3, TIGD4, TIGD5, TIGD6, TIGD7, TIGIT, TILRLS, TIMCC, TIMD4, TIMELESS, TIMM10, TIMM10B, TIMM13, TIMM17A, TIMM17B, TIMM21, TIMM22, TIMM23, TIMM23B, TIMM29, TIMM44, TIMM50, TIMM8A, TIMM8B, TIMM9,
TIMMDC1, TIMP1, TIMP2, TIMP3, TINAG, TINAGL1, TINCR, TINF2, TIPARP, TIPE1, TIPE2, TIPE3, TIPIN, TIPRL, TIRAP, TIRAP-AS1, TJAP1, TJP1, TJP2, TJP3, TK1, TK2, TKFC, TKT, TKTL1,
TKTL2, TLCD1, TLCD2, TLCD3A, TLCD3B, TLCD4, TLCD4-RWDD3, TLCD5, TLDC2, TLE1, TLE1-DT, TLE2, TLE3, TLE4, TLE5, TLE6, TLE7, TLK1, TLK2, TLK2P1, TLL1, TLL2, TLN1, TLN2, TLNRD1,
TLR1, TLR10, TLR3, TLR4, TLR5, TLR6, TLR8-AS1, TLR9, TLX1, TLX1NB, TLX2, TLX3, TM2D1, TM2D2, TM2D3, TM4SF1, TM4SF1-AS1, TM4SF18, TM4SF18-AS1, TM4SF19, TM4SF19-AS1, TM4SF20, TM4SF4, TM4SF5, TM6SF1,
TM6SF2, TM7SF2, TM7SF3, TM9SF1, TM9SF2, TM9SF3, TM9SF4, TMA16, TMA7, TMA7B, TMBIM1, TMBIM4, TMBIM6, TMC1, TMC2, TMC3, TMC4, TMC5, TMC5-AS1, TMC6, TMC7, TMC8, TMCC1, TMCC1-DT, TMCC2,
TMCC3, TMCO1, TMCO4, TMCO5A, TMCO6, TMED1, TMED10, TMED2, TMED3, TMED4, TMED5, TMED6, TMED7, TMED7-TICAM2, TMED8, TMED9, TMEFF1, TMEM100, TMEM101, TMEM102, TMEM105, TMEM106A, TMEM106B, TMEM106C, TMEM107,
TMEM108, TMEM109, TMEM109-DT, TMEM11, TMEM11-DT, TMEM114, TMEM115, TMEM116, TMEM117, TMEM119, TMEM120A, TMEM120B, TMEM121, TMEM121B, TMEM123, TMEM123-DT, TMEM125, TMEM126A, TMEM126B, TMEM127, TMEM128, TMEM129, TMEM131, TMEM131L, TMEM132A,
TMEM132B, TMEM132C, TMEM132D, TMEM132D-AS1, TMEM132D-AS2, TMEM132E, TMEM132E-DT, TMEM134, TMEM135, TMEM138, TMEM139, TMEM140, TMEM141, TMEM143, TMEM144, TMEM145, TMEM147, TMEM147-AS1, TMEM14A, TMEM14B, TMEM14B-DT, TMEM14C, TMEM150A, TMEM150B, TMEM150C,
TMEM151A, TMEM151B, TMEM154, TMEM156, TMEM158, TMEM160, TMEM161A, TMEM161B, TMEM161B-DT, TMEM163, TMEM164, TMEM165, TMEM167A, TMEM167B, TMEM167B-DT, TMEM168, TMEM169, TMEM17, TMEM170A, TMEM170B, TMEM171, TMEM175, TMEM176A, TMEM176B, TMEM177,
TMEM178A, TMEM178B, TMEM179, TMEM179B, TMEM18, TMEM18-DT, TMEM181, TMEM182, TMEM183A, TMEM183AP1, TMEM183AP2, TMEM183AP5, TMEM183BP, TMEM184A, TMEM184B, TMEM184B-AS1, TMEM184C, TMEM185A, TMEM185B, TMEM186, TMEM187, TMEM190, TMEM191A, TMEM191B, TMEM191C,
TMEM192, TMEM196, TMEM198, TMEM198B, TMEM200A, TMEM200B, TMEM200C, TMEM201, TMEM203, TMEM204, TMEM205, TMEM207, TMEM208, TMEM209, TMEM210, TMEM212, TMEM213, TMEM214, TMEM215, TMEM216, TMEM217, TMEM218, TMEM219, TMEM220, TMEM220-AS1,
TMEM221, TMEM222, TMEM223, TMEM225B, TMEM229A, TMEM229B, TMEM230, TMEM231, TMEM232, TMEM234, TMEM235, TMEM236, TMEM237, TMEM238, TMEM238L, TMEM239, TMEM240, TMEM242, TMEM243, TMEM245, TMEM248, TMEM248P1, TMEM25, TMEM250, TMEM253,
TMEM254, TMEM255A, TMEM255B, TMEM256, TMEM256P2, TMEM258, TMEM259, TMEM26, TMEM26-AS1, TMEM260, TMEM263, TMEM263-DT, TMEM265, TMEM266, TMEM267, TMEM268, TMEM269, TMEM270, TMEM271, TMEM272, TMEM273, TMEM275, TMEM278, TMEM30A-DT, TMEM30CP,
TMEM33, TMEM35A, TMEM35B, TMEM37, TMEM38A, TMEM38B, TMEM39A, TMEM39B, TMEM40, TMEM41A, TMEM41B, TMEM42, TMEM43, TMEM44, TMEM45A, TMEM45B, TMEM47, TMEM50A, TMEM50B, TMEM51, TMEM51-AS1, TMEM52, TMEM52B, TMEM53, TMEM54,
TMEM59, TMEM59L, TMEM60, TMEM61, TMEM62, TMEM63A, TMEM63B, TMEM63C, TMEM64, TMEM65, TMEM67, TMEM68, TMEM69, TMEM70, TMEM71, TMEM72, TMEM72-AS1, TMEM74, TMEM74B, TMEM78, TMEM79, TMEM80, TMEM81, TMEM82, TMEM86A,
TMEM86B, TMEM87A, TMEM87B, TMEM89, TMEM8B, TMEM9, TMEM91, TMEM92, TMEM92-AS1, TMEM94, TMEM95, TMEM97, TMEM97P1, TMEM98, TMEM9B, TMF1, TMIE, TMIGD3, TMLHE, TMOD1, TMOD2, TMOD3, TMOD4, TMPO, TMPO-AS1,
TMPOP2, TMPPE, TMPRSS11A, TMPRSS11B, TMPRSS11E, TMPRSS11F, TMPRSS12, TMPRSS13, TMPRSS3, TMPRSS4, TMPRSS5, TMPRSS6, TMPRSS7, TMPRSS9, TMSB10, TMSB15A, TMSB15B, TMSB4X, TMSB4XP4, TMT1A, TMT1B, TMTC1, TMTC2, TMTC3, TMTC4,
TMUB1, TMUB2, TMX1, TMX2, TMX2-CTNND1, TMX3, TMX4, TNC, TNF, TNFAIP1, TNFAIP2, TNFAIP3, TNFAIP6, TNFAIP8, TNFRSF10A, TNFRSF10A-DT, TNFRSF10B, TNFRSF10B-AS1, TNFRSF10C, TNFRSF10D, TNFRSF11A, TNFRSF11B, TNFRSF12A, TNFRSF13B, TNFRSF13C,
TNFRSF14, TNFRSF17, TNFRSF18, TNFRSF19, TNFRSF1A, TNFRSF1B, TNFRSF21, TNFRSF25, TNFRSF4, TNFRSF6B, TNFRSF8, TNFSF10, TNFSF12, TNFSF12-TNFSF13, TNFSF13, TNFSF13B, TNFSF14, TNFSF15, TNFSF4, TNFSF8, TNFSF9, TNIK, TNIP1, TNIP2, TNIP3,
TNK1, TNK2, TNKS, TNKS2, TNKS2-DT, TNN, TNNC1, TNNC2, TNNI1, TNNI2, TNNI3, TNNI3K, TNNT1, TNNT2, TNNT3, TNP1, TNP2, TNPO1, TNPO1P1, TNPO2, TNPO3, TNR, TNRC18, TNRC6A, TNRC6B,
TNRC6C, TNRC6C-AS1, TNS1, TNS1-AS1, TNS2, TNS2-AS1, TNS3, TNS4, TNXB, TOB1, TOB1-AS1, TOB2, TOE1, TOGARAM1, TOGARAM2, TOLLIP, TOLLIP-DT, TOM1, TOM1L1, TOM1L2, TOMM20, TOMM20L, TOMM20P2, TOMM20P3, TOMM22,
TOMM22P4, TOMM22P6, TOMM34, TOMM40, TOMM40L, TOMM40P4, TOMM5, TOMM6, TOMM6P1, TOMM7, TOMM70, TONSL, TOP1, TOP1MT, TOP2A, TOP2B, TOP3A, TOP3B, TOP6BL, TOPAZ1, TOPBP1, TOPORS, TOR1A, TOR1AIP1, TOR1AIP2,
TOR1B, TOR2A, TOR3A, TOR4A, TOX, TOX-DT, TOX2, TOX3, TOX4, TP53, TP53AIP1, TP53BP1, TP53BP2, TP53I11, TP53I13, TP53I3, TP53INP1, TP53INP2, TP53RK, TP53TG1, TP53TG3GP, TP53TG5, TP73, TP73-AS2, TPBG,
TPBGL, TPCN1, TPCN2, TPD52, TPD52L1, TPD52L2, TPD52L3, TPGS1, TPGS2, TPH2, TPI1, TPI1P2, TPK1, TPM1, TPM2, TPM3, TPM3P9, TPM4, TPMT, TPO, TPP1, TPP2, TPPP, TPPP2, TPPP3,
TPR, TPRA1, TPRG1, TPRG1-AS2, TPRG1L, TPRKB, TPRKBP2, TPRN, TPRXL, TPSAB1, TPSB2, TPSD1, TPSG1, TPSP1, TPSP2, TPST1, TPST2, TPST2P1, TPT1, TPT1P5, TPTE, TPTE2, TPTE2-AS1, TPTE2P7, TPTEP1,
TPX2, TRA2A, TRA2B, TRABD, TRABD-AS1, TRABD2B, TRAC, TRADD, TRAF1, TRAF2, TRAF3, TRAF3IP2, TRAF3IP2-AS1, TRAF3IP3, TRAF4, TRAF5, TRAF6, TRAF7, TRAFD1, TRAIP, TRAJ13, TRAJ17, TRAJ18, TRAJ19, TRAJ20,
TRAJ21, TRAJ23, TRAJ27, TRAJ28, TRAJ29, TRAJ30, TRAJ31, TRAJ32, TRAJ33, TRAJ34, TRAJ35, TRAJ38, TRAJ39, TRAJ43, TRAJ44, TRAJ49, TRAJ5, TRAJ50, TRAJ52, TRAJ53, TRAJ54, TRAJ56, TRAJ57, TRAJ58, TRAJ6,
TRAJ7, TRAJ9, TRAK1, TRAK2, TRAM1, TRAM1L1, TRAM2, TRAM2-AS1, TRANK1, TRAP1, TRAPPC1, TRAPPC10, TRAPPC11, TRAPPC12, TRAPPC13, TRAPPC14, TRAPPC2, TRAPPC2B, TRAPPC2L, TRAPPC3, TRAPPC4, TRAPPC5, TRAPPC6A, TRAPPC6B, TRAPPC8,
TRAPPC9, TRAV1-2, TRAV10, TRAV12-2, TRAV13-2, TRAV22, TRAV25, TRAV3, TRAV33, TRAV36DV7, TRAV38-2DV8, TRAV4, TRAV5, TRAV6, TRBD1, TRBJ1-1, TRBJ1-2, TRBJ2-2P, TRBJ2-3, TRBJ2-4, TRBJ2-5, TRBJ2-6, TRBJ2-7, TRBV11-2, TRBV13,
TRBV2, TRBV20-1, TRBV20OR9-2, TRBV23-1, TRBV23OR9-2, TRBV24OR9-2, TRBV25OR9-2, TRBV27, TRBV3-1, TRBV30, TRBV5-1, TRBV5-3, TRBV5-4, TRBV5-5, TRBV5-6, TRBV5-7, TRBV6-1, TRBV6-4, TRBV6-5, TRBV6-6, TRBV6-7, TRBV6-8, TRBV7-1, TRBV7-3, TRBV7-9,
TRBV8-1, TRCG1P, TRCR1, TRD-AS1, TRDD3, TRDMT1, TRDV1, TRDV3, TREH, TREM1, TREM2, TREML1, TREML2, TREML4, TRERF1, TREX1, TREX2, TRG-AS1, TRGJ1, TRGJP, TRGJP2, TRGV1, TRGV10, TRGV2, TRGV3,
TRGV4, TRGV5P, TRGV7, TRGV8, TRGV9, TRGVB, TRHDE, TRHR, TRIAP1, TRIB1, TRIB2, TRIB3, TRIDDENT, TRIL, TRIM10, TRIM11, TRIM11-AS1, TRIM13, TRIM14, TRIM16, TRIM16L, TRIM17, TRIM2, TRIM21, TRIM22,
TRIM23, TRIM24, TRIM25, TRIM26, TRIM26BP, TRIM27, TRIM28, TRIM29, TRIM3, TRIM31-AS1, TRIM32, TRIM33, TRIM34, TRIM35, TRIM36, TRIM37, TRIM38, TRIM39, TRIM4, TRIM40, TRIM41, TRIM43CP, TRIM44, TRIM45, TRIM46,
TRIM47, TRIM5, TRIM50, TRIM52, TRIM54, TRIM55, TRIM56, TRIM58, TRIM59, TRIM59-IFT80, TRIM6, TRIM6-TRIM34, TRIM61, TRIM62, TRIM63, TRIM64, TRIM65, TRIM66, TRIM67, TRIM67-AS1, TRIM68, TRIM69, TRIM7, TRIM71, TRIM74,
TRIM75, TRIM8, TRIM80P, TRIM9, TRIML1, TRIML2, TRIO, TRIOBP, TRIP10, TRIP11, TRIP12, TRIP13, TRIP4, TRIP6, TRIQK, TRIR, TRIT1, TRMO, TRMT1, TRMT10A, TRMT10B, TRMT10C, TRMT11, TRMT112, TRMT13,
TRMT1L, TRMT2A, TRMT2B, TRMT44, TRMT5, TRMT6, TRMT61A, TRMT61B, TRMT9B, TRMU, TRNAU1AP, TRNP1, TRNT1, TRO, TROAP, TROAP-AS1, TRPA1, TRPC1, TRPC2, TRPC3, TRPC4, TRPC4AP, TRPC5OS, TRPC6, TRPC6P10,
TRPC6P5, TRPC6P7, TRPC6P9, TRPC7-AS1, TRPC7-AS2, TRPM1, TRPM2, TRPM3, TRPM4, TRPM5, TRPM6, TRPM7, TRPM8, TRPS1, TRPS1-AS1, TRPT1, TRPV1, TRPV2, TRPV3, TRPV4, TRPV6, TRRAP, TRUB1, TRUB2, TSACC,
TSC1, TSC2, TSC22D1, TSC22D1-AS1, TSC22D2, TSC22D3, TSC22D4, TSEN15, TSEN2, TSEN34, TSEN54, TSFM, TSG101, TSGA10, TSGA10IP, TSHR, TSHZ1, TSHZ2, TSHZ3, TSKU, TSKU-AS1, TSLIG1, TSLIG2, TSLIG3B, TSLIG3C,
TSLP, TSN, TSNARE1, TSNAX, TSNAX-DISC1, TSNAX-DT, TSNAXIP1, TSPAN1, TSPAN10, TSPAN12, TSPAN13, TSPAN14, TSPAN15, TSPAN16, TSPAN17, TSPAN18, TSPAN18-AS1, TSPAN19, TSPAN2, TSPAN3, TSPAN31, TSPAN32, TSPAN33, TSPAN4, TSPAN5,
TSPAN6, TSPAN7, TSPAN8, TSPAN9, TSPAN9-IT1, TSPEAR, TSPEAR-AS1, TSPO, TSPOAP1, TSPOAP1-AS1, TSPY26P, TSPYL1, TSPYL2, TSPYL4, TSPYL5, TSR1, TSR2, TSR3, TSSC2, TSSC4, TSSK1B, TSSK2, TSSK3, TSSK4, TSSK6,
TST, TSTD1, TSTD2, TSTD3, TTBK1, TTBK2, TTC1, TTC12, TTC12-DT, TTC13, TTC14, TTC14-DT, TTC16, TTC17, TTC19, TTC21A, TTC21B, TTC22, TTC23, TTC23-AS1, TTC23L, TTC23L-AS1, TTC24, TTC27, TTC28,
TTC28-AS1, TTC29, TTC3, TTC31, TTC32, TTC33, TTC34, TTC36, TTC36-AS1, TTC38, TTC39A, TTC39A-AS1, TTC39B, TTC39C, TTC39C-AS1, TTC4, TTC41P, TTC4P1, TTC5, TTC6, TTC7A, TTC7B, TTC7B-AS1, TTC7B-AS2, TTC8,
TTC9, TTC9-DT, TTC9C, TTF1, TTF2, TTI1, TTI2, TTK, TTL, TTLL1, TTLL1-AS1, TTLL10, TTLL10-AS1, TTLL11, TTLL11-IT1, TTLL12, TTLL13, TTLL2, TTLL3, TTLL4, TTLL5, TTLL6, TTLL7, TTLL8, TTLL9,
TTPA, TTPAL, TTR, TTYH1, TTYH2, TTYH3, TUB, TUB-AS1, TUBA1A, TUBA1B, TUBA1C, TUBA3C, TUBA3D, TUBA3FP, TUBA3GP, TUBA4A, TUBA4B, TUBA8, TUBAP10, TUBAP11, TUBAP13, TUBAP14, TUBAP4, TUBB, TUBB1,
TUBB2A, TUBB2B, TUBB2BP1, TUBB3, TUBB3P1, TUBB4B, TUBB6, TUBB8, TUBB8P1, TUBB8P3, TUBB8P4, TUBB8P6, TUBB8P7, TUBBP6, TUBD1, TUBE1, TUBG1, TUBG1P, TUBG2, TUBGCP2, TUBGCP3, TUBGCP4, TUBGCP5, TUBGCP6, TUFM,
TUFMP1, TUFT1, TUG1, TULP1, TULP2, TULP3, TULP4, TUNAR, TUSC1, TUSC2, TUSC3, TUT1, TUT4, TUT7, TVP23A, TVP23B, TVP23C, TVP23C-CDRT4, TWF1, TWF2, TWF2-DT, TWIST1, TWIST2, TWNK, TWSG1,
TWSG1-DT, TXK, TXLNA, TXLNB, TXLNG, TXN, TXN2, TXNDC11, TXNDC12, TXNDC15, TXNDC16, TXNDC17, TXNDC5, TXNDC8, TXNDC9, TXNIP, TXNL1, TXNL4A, TXNL4B, TXNRD1, TXNRD1-AS1, TXNRD2, TXNRD3, TXNRD3NB-1, TYK2,
TYMP, TYMS, TYRO3, TYRP1, TYSND1, TYW1, TYW1B, TYW2, TYW3, TYW5, TZMP1, U2AF1L4, U2AF2, U2SURP, U2SURP-AS1, U4, U47924.1, U47924.2, U47924.3, U62317.1, U62631.1, U7, U73169.1, U8, U91324.1,
UACA, UAP1, UAP1L1, UBA1, UBA2, UBA3, UBA5, UBA52, UBA52P9, UBA6, UBA6-DT, UBA7, UBAC1, UBAC2, UBAC2-AS1, UBALD1, UBALD2, UBAP1, UBAP1L, UBAP2, UBAP2L, UBASH3A, UBASH3B, UBB, UBC,
UBE2A, UBE2B, UBE2C, UBE2D1, UBE2D2, UBE2D3, UBE2D4, UBE2DNL, UBE2E1, UBE2E2, UBE2E2-DT, UBE2E3, UBE2F, UBE2F-SCLY, UBE2FP3, UBE2G1, UBE2G2, UBE2H, UBE2I, UBE2I-AS1, UBE2J1, UBE2J2, UBE2K, UBE2L3, UBE2L5,
UBE2L6, UBE2M, UBE2N, UBE2O, UBE2Q1, UBE2Q2, UBE2Q2P1, UBE2Q2P13, UBE2Q2P2, UBE2Q2P6, UBE2Q2P7, UBE2QL1, UBE2R2, UBE2R2-AS1, UBE2S, UBE2T, UBE2U, UBE2V1, UBE2V1P4, UBE2V1P6, UBE2V2, UBE2V2P4, UBE2W, UBE2Z, UBE3A,
UBE3B, UBE3C, UBE3D, UBE4A, UBE4B, UBFD1, UBIAD1, UBL3, UBL4A, UBL4B, UBL5, UBL5P4, UBL7, UBL7-DT, UBLCP1, UBN1, UBN2, UBOX5, UBOX5-AS1, UBP1, UBQLN1, UBQLN1-AS1, UBQLN2, UBQLN4, UBR1,
UBR2, UBR3, UBR4, UBR5, UBR7, UBTD1, UBTD2, UBTF, UBXN1, UBXN10, UBXN10-AS1, UBXN11, UBXN2A, UBXN2B, UBXN4, UBXN6, UBXN7, UBXN7-AS1, UBXN8, UCA1, UCHL1, UCHL1-DT, UCHL3, UCHL5, UCK1,
UCK2, UCKL1, UCKL1-AS1, UCMA, UCN, UCN2, UCN3, UCP1, UCP2, UCP3, UEVLD, UFC1, UFD1, UFD1-AS1, UFL1, UFM1, UFSP1, UFSP2, UGCG, UGDH, UGDH-AS1, UGGT1, UGGT2, UGP2, UGT1A1,
UGT1A11P, UGT1A12P, UGT1A5, UGT1A6, UGT1A7, UGT2B10, UGT2B11, UGT2B15, UGT2B26P, UGT2B28, UGT2B7, UGT3A1, UGT3A2, UGT8, UHMK1, UHRF1, UHRF2, UICLM, UIMC1, ULBP1, ULBP2, ULBP3, ULK1, ULK2, ULK3,
ULK4, UMAD1, UMOD, UMODL1, UMPS, UNC119, UNC119B, UNC13A, UNC13B, UNC13C, UNC13D, UNC45A, UNC45B, UNC50, UNC5A, UNC5B, UNC5B-AS1, UNC5C, UNC5CL, UNC5D, UNC79, UNC80, UNC93A, UNC93B1, UNC93B5,
UNC93B8, UNCX, UNG, UNK, UNKL, UNKL-AS1, UPB1, UPF1, UPF2, UPF3A, UPF3B, UPK1A, UPK1B, UPK2, UPK3A, UPK3B, UPK3BP1, UPP1, UPP2, UPP2-IT1, UPRT, UQCC1, UQCC2, UQCC3, UQCC4,
UQCC5, UQCC6, UQCR10, UQCR11, UQCRB, UQCRB-AS1, UQCRBP2, UQCRC1, UQCRC2, UQCRFS1-DT, UQCRH, UQCRHP1, UQCRQ, URAD, URAHP, URB1, URB2, URGCP, URGCP-MRPS24, URI1, URM1, UROC1, UROD, UROS, USB1,
USE1, USF1, USF2, USF3, USH1C, USH1G, USH2A, USH2A-AS2, USHBP1, USO1, USP1, USP10, USP11, USP12, USP13, USP14, USP15, USP16, USP17L24, USP18, USP19, USP2, USP2-AS1, USP20, USP21,
USP22, USP24, USP25, USP27X, USP27X-DT, USP28, USP29, USP3, USP3-AS1, USP30, USP31, USP32, USP33, USP34, USP34-DT, USP35, USP36, USP37, USP38, USP38-DT, USP39, USP4, USP40, USP41P, USP42,
USP43, USP44, USP45, USP46, USP46-DT, USP47, USP48, USP49, USP5, USP50, USP51, USP53, USP54, USP6, USP6NL, USP6NL-AS1, USP7, USP7-AS1, USP7P1, USP8, USP9X, USPL1, UST, UTP11, UTP14A,
UTP14C, UTP15, UTP18, UTP20, UTP23, UTP25, UTP3, UTP4, UTP6, UTRN, UTS2, UTS2B, UTS2R, UVRAG, UVSSA, UXS1, UXT, UXT-AS1, VAC14, VAC14-AS1, VAMP1, VAMP2, VAMP3, VAMP4, VAMP5,
VAMP7, VAMP8, VANGL1, VANGL2, VAPA, VAPB, VARS1, VARS2, VASH1, VASH2, VASN, VASP, VAT1, VAT1L, Vault, Vault-3, VAV1, VAV2, VAV3, VAV3-AS1, VAX1, VAX2, VBP1, VCAM1, VCAN,
VCAN-AS1, VCF1, VCF2, VCL, VCP, VCPIP1, VCPKMT, VDAC1, VDAC1P13, VDAC2, VDAC3, VDR, VEGFA, VEGFB, VEGFC, VEGFD, VENTX, VENTXP1, VENTXP2, VEPH1, VESTAR, VEZF1, VEZT, VGF, VGLL1,
VGLL2, VGLL3, VGLL4, VHL, VHRT, VIL1, VILL, VIM, VIM-AS1, VIM2P, VINAC1P, VIP, VIPAS39, VIPR1, VIPR2, VIRMA, VIRMA-DT, VKORC1, VKORC1L1, VLDLR, VLDLR-AS1, VMA12, VMA21, VMA22, VMAC,
VMO1, VMP1, VN1R13P, VN1R28P, VN1R35P, VN1R40P, VN1R54P, VN1R65P, VN1R70P, VN1R71P, VN1R80P, VN1R83P, VN1R90P, VN1R93P, VN1R99P, VN2R9P, VNN1, VNN2, VNN3P, VOPP1, VPREB1, VPREB3, VPS11, VPS13A, VPS13A-AS1,
VPS13B, VPS13B-DT, VPS13C, VPS13D, VPS16, VPS18, VPS25, VPS26A, VPS26B, VPS26BP1, VPS26C, VPS28, VPS29, VPS33A, VPS33B, VPS33B-DT, VPS35, VPS35L, VPS36, VPS37A, VPS37B, VPS37C, VPS37D, VPS39, VPS41,
VPS45, VPS4A, VPS4B, VPS50, VPS51, VPS51P1, VPS51P10, VPS51P13, VPS51P14, VPS51P18, VPS51P4, VPS51P5, VPS52, VPS53, VPS54, VPS72, VPS8, VPS9D1, VPS9D1-AS1, VRK1, VRK2, VRK3, VRTN, VSIG1, VSIG10,
VSIG10L, VSIG2, VSIG8, VSIR, VSNL1, VSTM1, VSTM2A, VSTM2L, VSTM4, VSTM5, VSX1, VSX2, VTA1, VTCN1, VTI1A, VTI1B, VTN, VTRNA1-1, VTRNA1-2, VTRNA1-3, VTRNA2-1, VWA1, VWA2, VWA3A, VWA3B,
VWA5A, VWA5B1, VWA5B2, VWA7, VWA8, VWA8-AS1, VWC2, VWC2L, VWCE, VWDE, VWF, VXN, WAC, WAPL, WAPL-DT, WARS1, WARS1P1, WARS2, WARS2-AS1, WAS, WASF1, WASF2, WASF3, WASH2P, WASH3P,
WASH6P, WASHC2A, WASHC2C, WASHC2FP, WASHC3, WASHC4, WASHC5, WASL, WASL-DT, WBP1, WBP11, WBP1LP1, WBP2, WBP2NL, WBP4, WDCP, WDFY1, WDFY2, WDFY3, WDFY3-AS1, WDFY3-AS2, WDFY4, WDHD1, WDPCP, WDR1,
WDR11, WDR11-DT, WDR12, WDR13, WDR17, WDR18, WDR19, WDR20, WDR24, WDR25, WDR26, WDR27, WDR3, WDR31, WDR33, WDR35, WDR35-DT, WDR36, WDR37, WDR38, WDR4, WDR41, WDR43, WDR44, WDR45,
WDR45B, WDR46, WDR47, WDR48, WDR49, WDR5, WDR53, WDR53P1, WDR54, WDR55, WDR59, WDR5B, WDR5B-DT, WDR6, WDR62, WDR64, WDR7, WDR7-OT1, WDR70, WDR70P1, WDR72, WDR73, WDR74, WDR75, WDR76,
WDR77, WDR81, WDR82, WDR83, WDR83OS, WDR86, WDR86-AS1, WDR87, WDR87BP, WDR88, WDR89, WDR90, WDR91, WDR93, WDR97, WDSUB1, WDTC1, WEE1, WEE2-AS1, WEE2P1, WFDC1, WFDC10A, WFDC12, WFDC13, WFDC2,
WFDC21P, WFDC3, WFDC5, WFDC6, WFDC8, WFIKKN1, WFIKKN2, WFS1, WHAMM, WHR1, WHRN, WHSC1L2P, WIF1, WIPF1, WIPF1-AS1, WIPF2, WIPF3, WIPI1, WIPI2, WIZ, WLS, WNK1, WNK2, WNK3, WNK4,
WNT1, WNT10A, WNT10B, WNT11, WNT16, WNT2, WNT2B, WNT3, WNT3A, WNT4, WNT5A, WNT5A-AS1, WNT5B, WNT6, WNT7A, WNT7B, WNT8A, WNT8B, WNT9A, WNT9B, WRAP53, WRAP73, WRN, WRNIP1, WSB1,
WSB2, WSCD1, WSCD2, WSPAR, WT1, WT1-AS, WTAP, WTAPP1, WTIP, WWC1, WWC2, WWC2-AS1, WWC2-AS2, WWC3, WWOX, WWOX-AS1, WWOX-AS2, WWP1, WWP1-AS1, WWP2, WWTR1, WWTR1-AS1, XAB2, XAF1, XAGE-4,
XAGE2, XAGE3, XAGE5, XBP1, XDH, XG, XIAP, XIAPP1, XIAPP3, XIRP1, XIST, XK, XKR4, XKR4-AS1, XKR5, XKR6, XKR7, XKR8, XKR9, XKRX, XNDC1N, XPA, XPC, XPNPEP1, XPNPEP2,
XPNPEP3, XPO1, XPO4, XPO5, XPO6, XPO7, XPOT, XPOTP1, XPR1, XRCC1, XRCC2, XRCC3, XRCC4, XRCC5, XRCC6, XRN1, XRN2, XRRA1, XTBD1, XTBD1P3, XXYLT1, XXYLT1-AS1, XXYLT1-AS2, XYLB, XYLT1,
XYLT2, YAE1, YAE1-DT, YAF2, YAP1, YAP1-DT, YAP1P1, YARS1, YARS2, YBEY, YBX1, YBX1P4, YBX1P7, YBX2, YBX3, YDJC, YEATS2, YEATS4, YES1, YIF1A, YIF1B, YIPF1, YIPF2, YIPF3, YIPF4,
YIPF5, YIPF6, YIPF7, YJEFN3, YJU2, YJU2B, YKT6, YLPM1, YME1L1, YOD1, YPEL1, YPEL2, YPEL3, YPEL3-DT, YPEL4, YPEL5, YRDC, YTHDC1, YTHDC2, YTHDF1, YTHDF1P1, YTHDF2, YTHDF3, YTHDF3P1, YWHAB,
YWHAE, YWHAEP4, YWHAEP7, YWHAG, YWHAH, YWHAQ, YWHAQP5, YWHAZ, YY1, YY1AP1, YY2, Y_RNA, Z69720.1, Z73495.1, Z82196.1, Z82202.1, Z82214.1, Z82244.1, Z82244.2, Z83839.2, Z83851.1, Z85994.1, Z92544.2, Z93241.1, Z93930.2,
Z93930.3, Z94721.1, Z95114.1, Z95114.4, Z97192.1, Z97192.3, Z97200.1, Z97205.1, Z97205.2, Z97653.1, Z97989.1, Z98749.1, Z98752.1, Z98752.4, Z98884.1, Z98885.3, Z98941.1, Z99289.2, Z99289.3, Z99572.1, Z99774.1, Z99943.1, ZACN, ZAP70, ZAR1,
ZAR1L, ZBBX, ZBED1, ZBED11, ZBED2, ZBED3, ZBED3-AS1, ZBED4, ZBED5, ZBED5-AS1, ZBED6, ZBED8, ZBED8L, ZBP1, ZBTB1, ZBTB10, ZBTB11, ZBTB11-AS1, ZBTB12, ZBTB14, ZBTB16, ZBTB17, ZBTB18, ZBTB2, ZBTB20,
ZBTB20-AS1, ZBTB20-AS3, ZBTB20-AS4, ZBTB20-AS5, ZBTB21, ZBTB22, ZBTB24, ZBTB25, ZBTB26, ZBTB3, ZBTB32, ZBTB33, ZBTB34, ZBTB35, ZBTB37, ZBTB38, ZBTB39, ZBTB4, ZBTB40, ZBTB41, ZBTB42, ZBTB43, ZBTB44, ZBTB44-DT, ZBTB45,
ZBTB46, ZBTB47, ZBTB48, ZBTB49, ZBTB5, ZBTB6, ZBTB7A, ZBTB7B, ZBTB7C, ZBTB8A, ZBTB8B, ZBTB9, ZC2HC1A, ZC2HC1B, ZC2HC1C, ZC3H10, ZC3H11A, ZC3H12A, ZC3H12B, ZC3H12C, ZC3H12D, ZC3H13, ZC3H14, ZC3H15, ZC3H18,
ZC3H3, ZC3H4, ZC3H6, ZC3H7A, ZC3H7B, ZC3H8, ZC3HAV1, ZC3HAV1L, ZC3HC1, ZC4H2, ZCCHC10, ZCCHC10P1, ZCCHC12, ZCCHC14, ZCCHC17, ZCCHC18, ZCCHC2, ZCCHC24, ZCCHC3, ZCCHC4, ZCCHC7, ZCCHC8, ZCCHC9, ZCRB1, ZCWPW1,
ZCWPW2, ZDBF2, ZDHHC1, ZDHHC11, ZDHHC11B, ZDHHC12, ZDHHC13, ZDHHC14, ZDHHC15, ZDHHC16, ZDHHC17, ZDHHC18, ZDHHC19, ZDHHC1P1, ZDHHC2, ZDHHC20, ZDHHC20P2, ZDHHC20P3, ZDHHC21, ZDHHC22, ZDHHC23, ZDHHC24, ZDHHC3, ZDHHC4, ZDHHC5,
ZDHHC6, ZDHHC7, ZDHHC8, ZDHHC8BP, ZDHHC9, ZEB1, ZEB1-AS1, ZEB2, ZEB2-AS1, ZER1, ZFAND1, ZFAND2A, ZFAND2A-DT, ZFAND2AP1, ZFAND2B, ZFAND3, ZFAND3-DT, ZFAND4, ZFAND5, ZFAND6, ZFAS1, ZFAT, ZFAT-AS1, ZFC3H1, ZFHX2,
ZFHX3, ZFHX3-AS1, ZFHX4, ZFHX4-AS1, ZFP1, ZFP14, ZFP2, ZFP28, ZFP28-DT, ZFP3, ZFP3-DT, ZFP30, ZFP36, ZFP36L1, ZFP36L2, ZFP37, ZFP41, ZFP42, ZFP57, ZFP62, ZFP64, ZFP69, ZFP69B, ZFP82, ZFP90,
ZFP91, ZFP91P1, ZFPL1, ZFPM1, ZFPM1-AS1, ZFPM2, ZFR, ZFR2, ZFTA, ZFTRAF1, ZFX, ZFX-AS1, ZFYVE1, ZFYVE16, ZFYVE19, ZFYVE21, ZFYVE26, ZFYVE27, ZFYVE28, ZFYVE9, ZG16, ZG16B, ZGPAT, ZGRF1, ZHX1,
ZHX1-C8orf76, ZHX2, ZHX3, ZIC1, ZIC2, ZIC3, ZIC4, ZIC5, ZIK1, ZIM2, ZIM2-AS1, ZIM3, ZKSCAN1, ZKSCAN2, ZKSCAN2-DT, ZKSCAN3, ZKSCAN4, ZKSCAN5, ZKSCAN7, ZKSCAN7P1, ZKSCAN8, ZMAT1, ZMAT2, ZMAT3, ZMAT4,
ZMAT5, ZMIZ1, ZMIZ1-AS1, ZMIZ2, ZMPSTE24, ZMYM1, ZMYM2, ZMYM3, ZMYM4, ZMYM4-AS1, ZMYM5, ZMYM6, ZMYND10, ZMYND11, ZMYND12, ZMYND15, ZMYND19, ZMYND8, ZNF10, ZNF100, ZNF101, ZNF106, ZNF107, ZNF112, ZNF114,
ZNF12, ZNF121, ZNF123P, ZNF132, ZNF133, ZNF134, ZNF135, ZNF136, ZNF138, ZNF14, ZNF140, ZNF141, ZNF142, ZNF143, ZNF143-AS1, ZNF146, ZNF148, ZNF154, ZNF155, ZNF157, ZNF16, ZNF160, ZNF165, ZNF169, ZNF17,
ZNF174, ZNF175, ZNF177, ZNF18, ZNF180, ZNF181, ZNF182, ZNF184, ZNF185, ZNF189, ZNF19, ZNF195, ZNF2, ZNF20, ZNF200, ZNF202, ZNF205, ZNF207, ZNF208, ZNF211, ZNF212, ZNF213, ZNF213-AS1, ZNF214, ZNF215,
ZNF217, ZNF219, ZNF22, ZNF22-AS1, ZNF221, ZNF222, ZNF223, ZNF224, ZNF225, ZNF225-AS1, ZNF226, ZNF227, ZNF229, ZNF23, ZNF230, ZNF230-DT, ZNF232, ZNF232-AS1, ZNF233, ZNF234, ZNF235, ZNF236, ZNF236-DT, ZNF239, ZNF24,
ZNF248, ZNF25, ZNF25-DT, ZNF250, ZNF251, ZNF252P, ZNF252P-AS1, ZNF253, ZNF254, ZNF256, ZNF257, ZNF26, ZNF260, ZNF263, ZNF264, ZNF266, ZNF267, ZNF268, ZNF271P, ZNF273, ZNF274, ZNF276, ZNF276-AS1, ZNF277, ZNF277-AS1,
ZNF28, ZNF280A, ZNF280B, ZNF280C, ZNF280D, ZNF281, ZNF282, ZNF283, ZNF284, ZNF285, ZNF286A, ZNF286B, ZNF287, ZNF292, ZNF295-AS1, ZNF296, ZNF3, ZNF30, ZNF300, ZNF300P1, ZNF302, ZNF304, ZNF311, ZNF316, ZNF317,
ZNF317P1, ZNF318, ZNF319, ZNF32, ZNF320, ZNF321P, ZNF322, ZNF324, ZNF324B, ZNF326, ZNF329, ZNF331, ZNF333, ZNF334, ZNF335, ZNF337, ZNF337-AS1, ZNF33A, ZNF33B, ZNF34, ZNF341, ZNF341-AS1, ZNF343, ZNF345, ZNF346,
ZNF347, ZNF35, ZNF350, ZNF350-AS1, ZNF354A, ZNF354B, ZNF354C, ZNF358, ZNF362, ZNF365, ZNF366, ZNF367, ZNF37A, ZNF37BP, ZNF382, ZNF383, ZNF384, ZNF385A, ZNF385B, ZNF385C, ZNF385D, ZNF385D-AS1, ZNF385D-AS2, ZNF391, ZNF394,
ZNF395, ZNF396, ZNF397, ZNF398, ZNF407, ZNF407-AS1, ZNF408, ZNF41, ZNF410, ZNF414, ZNF415, ZNF416, ZNF417, ZNF418, ZNF419, ZNF420, ZNF423, ZNF425, ZNF426, ZNF426-DT, ZNF428, ZNF429, ZNF43, ZNF430, ZNF431,
ZNF432, ZNF433, ZNF433-AS1, ZNF436, ZNF436-AS1, ZNF438, ZNF439, ZNF44, ZNF440, ZNF441, ZNF442, ZNF443, ZNF444, ZNF445, ZNF446, ZNF449, ZNF45, ZNF451, ZNF454, ZNF460, ZNF460-AS1, ZNF461, ZNF462, ZNF467, ZNF468,
ZNF469, ZNF470, ZNF470-DT, ZNF471, ZNF473, ZNF473-AS1, ZNF474, ZNF475, ZNF479, ZNF48, ZNF480, ZNF483, ZNF484, ZNF485, ZNF486, ZNF487, ZNF488, ZNF490, ZNF491, ZNF492, ZNF493, ZNF496, ZNF497, ZNF500, ZNF501,
ZNF502, ZNF503, ZNF503-AS1, ZNF503-AS2, ZNF506, ZNF507, ZNF510, ZNF511, ZNF511-PRAP1, ZNF512, ZNF512B, ZNF513, ZNF514, ZNF516, ZNF516-AS1, ZNF516-DT, ZNF517, ZNF518A, ZNF518B, ZNF519, ZNF521, ZNF524, ZNF525, ZNF526, ZNF527,
ZNF528, ZNF528-AS1, ZNF529, ZNF529-AS1, ZNF530, ZNF532, ZNF534, ZNF536, ZNF540, ZNF541, ZNF542P, ZNF543, ZNF544, ZNF546, ZNF547, ZNF548, ZNF549, ZNF550, ZNF551, ZNF552, ZNF554, ZNF555, ZNF556, ZNF557, ZNF558,
ZNF559, ZNF559-ZNF177, ZNF560, ZNF561, ZNF561-AS1, ZNF562, ZNF563, ZNF564, ZNF565, ZNF566, ZNF566-AS1, ZNF567, ZNF568, ZNF569, ZNF56P, ZNF57, ZNF570, ZNF571, ZNF571-AS1, ZNF572, ZNF573, ZNF574, ZNF575, ZNF576, ZNF577,
ZNF578, ZNF579, ZNF580, ZNF581, ZNF582, ZNF582-DT, ZNF583, ZNF584, ZNF585A, ZNF585B, ZNF586, ZNF587, ZNF587B, ZNF589, ZNF592, ZNF593, ZNF593OS, ZNF594, ZNF594-DT, ZNF595, ZNF596, ZNF597, ZNF598, ZNF599, ZNF600,
ZNF605, ZNF606, ZNF606-AS1, ZNF607, ZNF608, ZNF609, ZNF610, ZNF611, ZNF613, ZNF614, ZNF615, ZNF616, ZNF618, ZNF619, ZNF620, ZNF621, ZNF622, ZNF623, ZNF624, ZNF625, ZNF626, ZNF627, ZNF628, ZNF629, ZNF630,
ZNF638, ZNF639, ZNF641, ZNF644, ZNF646, ZNF648, ZNF649, ZNF649-AS1, ZNF652, ZNF652-AS1, ZNF653, ZNF654, ZNF655, ZNF658, ZNF66, ZNF660, ZNF662, ZNF664, ZNF665, ZNF667, ZNF667-AS1, ZNF668, ZNF669, ZNF670, ZNF670-ZNF695,
ZNF671, ZNF672, ZNF674, ZNF674-AS1, ZNF675, ZNF677, ZNF678, ZNF679, ZNF680, ZNF681, ZNF682, ZNF684, ZNF687, ZNF687-AS1, ZNF688, ZNF689, ZNF69, ZNF691, ZNF691-DT, ZNF692, ZNF692-DT, ZNF695, ZNF696, ZNF697, ZNF699,
ZNF7, ZNF70, ZNF700, ZNF701, ZNF702P, ZNF703, ZNF704, ZNF706, ZNF708, ZNF709, ZNF71, ZNF710, ZNF710-AS1, ZNF711, ZNF713, ZNF714, ZNF716, ZNF717, ZNF718, ZNF721, ZNF722, ZNF724, ZNF726, ZNF727, ZNF728,
ZNF729, ZNF730, ZNF732, ZNF735, ZNF736, ZNF737, ZNF738, ZNF74, ZNF740, ZNF746, ZNF747, ZNF747-DT, ZNF749, ZNF750, ZNF75A, ZNF75D, ZNF76, ZNF761, ZNF763, ZNF764, ZNF765, ZNF766, ZNF767P, ZNF768, ZNF77,
ZNF770, ZNF771, ZNF772, ZNF773, ZNF774, ZNF775, ZNF776, ZNF777, ZNF778, ZNF778-DT, ZNF780A, ZNF780B, ZNF781, ZNF782, ZNF783, ZNF784, ZNF785, ZNF786, ZNF787, ZNF789, ZNF79, ZNF790, ZNF790-AS1, ZNF791, ZNF792,
ZNF793, ZNF793-AS1, ZNF799, ZNF8, ZNF8-DT, ZNF8-ERVK3-1, ZNF80, ZNF800, ZNF804A, ZNF804B, ZNF805, ZNF808, ZNF81, ZNF813, ZNF814, ZNF816, ZNF816-ZNF321P, ZNF818P, ZNF821, ZNF823, ZNF826P, ZNF827, ZNF829, ZNF83, ZNF830,
ZNF833P, ZNF835, ZNF836, ZNF837, ZNF839, ZNF84, ZNF84-DT, ZNF841, ZNF843, ZNF844, ZNF845, ZNF85, ZNF850, ZNF850-DT, ZNF852, ZNF853, ZNF860, ZNF862, ZNF865, ZNF875, ZNF876P, ZNF878, ZNF879, ZNF880, ZNF883,
ZNF888, ZNF890P, ZNF891, ZNF892, ZNF90, ZNF91, ZNF92, ZNF93, ZNF98, ZNF99, ZNFX1, ZNG1A, ZNG1B, ZNG1E, ZNHIT1, ZNHIT2, ZNHIT3, ZNHIT6, ZNNT1, ZNRD2, ZNRF1, ZNRF2, ZNRF3, ZNRF3-AS1, ZNRF4,
ZP1, ZP3, ZPBP, ZPBP2, ZPLD1, ZPLD2P, ZPR1, ZRANB2, ZRANB2-DT, ZRANB3, ZRSR2, ZSCAN1, ZSCAN10, ZSCAN12, ZSCAN16, ZSCAN16-AS1, ZSCAN18, ZSCAN2, ZSCAN20, ZSCAN21, ZSCAN22, ZSCAN23, ZSCAN25, ZSCAN26, ZSCAN29,
ZSCAN30, ZSCAN31, ZSCAN32, ZSCAN5A, ZSCAN5A-AS1, ZSCAN5B, ZSCAN9, ZSWIM1, ZSWIM2, ZSWIM3, ZSWIM4, ZSWIM5, ZSWIM5P1, ZSWIM6, ZSWIM7, ZSWIM8, ZSWIM8-AS1, ZSWIM9, ZUP1, ZW10, ZWILCH, ZWINT, ZXDA, ZXDB, ZXDC,
ZYG11A, ZYG11B, ZYX, ZZEF1, ZZZ3
